Disease: Intranuclear Rod Myopathy
Species: Homo sapiens
Database: Rat Genome Database disease ontology annotations
Identifier: DOID:9005803
Synonyms: Intranuclear Nemaline Rod Myopathy; Nemaline Myopathy with Exclusively Intranuclear Rods
Parent terms: is a nemaline myopathy
Evidence codes: IAGP association of genotype and phenotype

Genes annotated directly (1):
- ACTA1 (actin alpha 1, skeletal muscle): IAGP from ClinVar PMID:24787270
